Transcription factor: YY1 (YY1 transcription factor)
Species: Homo sapiens
Database: ChEA3 tissue library, other lower GI
Content: genes co-expressed with the factor in samples of this tissue

Co-expressed genes (300):
ZNF710, FOXL1, CDX1, BAHD1, RAP1GAP2, ISL2, NUDT3, CDK5R2, CDH1, CERS6, BRINP3, MYCN, USP10, TBC1D14, AGAP1, NCK2, DNMBP, AC240274.1, FOXN3, PVALEF, SCG3, FOXC2, NFATC3, FUT4, CAPN3,
ATXN7L3B, MLEC, FER1L6, LMX1A, ZBTB45P2, RP11-1036E20.7, LMTK2, KCNIP2, TSPEAR, ZNF629, NKX2-2, OVOL1, LRRC8B, NBPF1, ZFTA, MGAT2, IRF2BP2, ZNF608, REP15, PDPK1, PDPR, PCGF3, NPNT, PCBP2, CAVIN2,
CERS2, YTHDF3, NUTM2A, XKR7, CPSF1P1, JRK, CDH9, RP1-152L7.5, CAPN5, R3HDM2, KDM4A, GFOD3P, GREP1, FIGNL2, ANXA8L1, C1QTNF3-AMACR, GHRL, TMEM98, ADRB3, MRPL35P3, ELOA, INPP5A, DLGAP2, GPN1, SH3BP1,
ANO5, TRIL, CHRNB2, FOXD3, RP11-106M3.2, CTXND1, TCP10L3, FAM91A1, SMAD1, NPM1P43, TTC6, DTX4, TET3, HOXA1, CLDN34, SCN4A, RP11-1280N14.3, RFLNA, KHDRBS2, GNG2, NT5C1B, RFPL3S, PLCH2, CACNA1S, NUTM2D,
LRRC37A15P, SCN3A, STRIP1, LMO7, OR8T1P, MPRIP, VPS11, WFIKKN2, AP003419.11, DCP1A, MYOT, PRDM11, RNF103, MAL2, CCDC85C, CADM3, BEND3P3, BRI3BP, PNOC, SPNS3, RP11-50E11.2, AC093724.2, PTPRQ, LRRC7, COCH,
PTMAP2, RP1-283E3.4, PDXDC1, RP1-302G2.5, HAPSTR1, BCAR3, MALL, RP11-274B21.12, TRABD2B, IDSP1, AF011889.5, DGAT2, PFN1P6, CDR1, RP5-875O13.7, RP11-403P17.5, MRPS31P5, C3orf85, RP11-497H16.7, AC068279.3, GCOM1, MAPKBP1, NPY2R, CSNK2A1, BEND3P1,
ZNF512, TLN2, SLX4, SEC16B, TUBGCP3, FBXW10B, AC213203.1, LGALS9B, KCTD16, GPR61, OR5BA1P, RPS9P1, MYH2, RP11-453E17.3, ASS1P12, PDZK1, NBPF7P, DNMT3L, RP11-756A22.7, USP30, CDRT15, C20orf204, KRTAP5-2, FBP2, KDM4E,
AC010547.9, OR56B4, ENPP7P2, RPSAP41, NBPF3, ZBTB45P1, SKOR1, SLC22A4, AC092573.2, CLVS2, ACTN3, ZNF536, ACR, GLYATL1P1, UBE2L4, RP11-454P7.3, RP11-848G14.2, AL365273.1, SMURF1, TMEM238L, IDS, PFN1P8, HSD3B1, SMURF2P1, SIGLEC17P,
SULT1A1, ENPP7P14, CTXN2, RP11-403F21.4, ZNF705EP, DCTN5, MRPL35P2, NTF3, ENPP7P4, RP11-83J16.3, ACSM4, H3C1, RP11-505K9.4, RP11-141C7.2, HMGN2P40, BMS1P2, TRGV4, HMGN2P20, RP13-726E6.2, AP002884.2, AC005740.3, PHB1P8, RP11-330M2.4, BPHL, MGAM2,
PTMAP4, RP11-146B14.1, CALR4P, RP11-1223D19.2, NBPF4, RP11-274B21.2, CYP4F25P, RPL23AP1, IMPA1P1, CYP4F23P, TRPM5, OR2A42, BMS1P3, HCG22, NEURL4, ST3GAL1P1, RP11-64D22.5, PIK3R6, MYCL, RP11-903H12.5, DYRK2, FAM91A3P, ACKR5, MARCHF8, KCNN2,
GJA9, UBE2L2, UOX, MYADML2, NLRP3P1, FAM187B2P, SULT1A3, DBH, RP11-456N14.6, PFN1P3, MALRD1, PARGP1, CHRNA5, NEFL, RAB44, ZNF154, ZNF831, CH17-478G19.2, IFNWP19, RP11-419C5.2, RBBP4P1, CALM1, DEFB109D, C3orf80, RP11-690I21.3,
ENPP7P7, BCORP1, RP5-1059H15.1, API5P2, RP11-6B6.3, PFN1P10, RP11-369J21.13, ZNF839P1, CD101, HNRNPA1P9, HNRNPA1P17, SNX18P2, RP11-481L19.2, ENPP7P3, RP11-123K3.4, RP11-478C6.2, GLUD1P2, AC025263.3, BMS1, HNRNPA1P7, MYH1, PGBD4P3, RP11-495P10.10, ABCB1, CTD-2547E10.6
